Organism: Homo sapiens
Source: miEAA, NPInter mature

microRNAs (1):
- hsa-miR-532-3p

microRNA set: CCDC112
